# abnormal response to myocardial ischemic injury

Organism: Mus musculus
Source: Mouse Genome Informatics, Mammalian Phenotype annotations of single-gene genotypes

altered response to lack of adequate blood flow, due to trauma or disease, to support the normal functioning of the myocardium

Genes whose perturbation gives this phenotype (2):
- Grem2 (gremlin 2, DAN family BMP antagonist): Grem2<tm1Akh>/Grem2<tm1Akh> PMID:27283840
- Swhtr: Swhtr<tm1.1Phg>/Swhtr<tm1.1Phg> PMID:37919291

Further genes annotated to more specific terms (59):
Abi3bp, Actc1dt, Adora3, Aifm1, Alkbh7, Apod, Bbc3, Becn1, Camk2n1, Cd44, Cd74, Cirbil, Cirpil, Creg1, Dusp6, Fbxw5, Fcer1g, Fgf2, Gdf15, Gsk3b, Hmox1, Il10, Kit, Laptm4b, Lims2,
Mapk1, Mapk14, Mapkapk2, Masp2, Mff, Mif, Mir214, Mmp9, Mydgf, Ngfr, Nol3, Nos2, Npr1, Nt5e, Olr1, Pkn1, Pla2g10, Pla2g5, Ppid, Ppif, Prkce, Pten, Pycr1, Sod1, Sstr2,
Stat1, Tgm2, Thbd, Tmem11, Tmlhe, Tsc2, Vgll3, Vwf, Ywhaq

Identifier: MP:0031215
Synonyms: abnormal response to myocardial ischaemic injury; altered response to myocardial ischaemic injury; altered response to myocardial ischemic injury
Parent terms: is a abnormal response to cardiac infarction
Child terms with annotated genes: decreased susceptibility to myocardial ischemic injury (27); increased susceptibility to myocardial ischemic injury (36)
